Organism: Homo sapiens
Source: Human Phenotype Ontology gene annotations

Genes with this phenotype in their diseases (5):
- SLC25A13 (solute carrier family 25 member 13): neonatal intrahepatic cholestasis due to citrin deficiency (OMIM:605814, 3/3); Citrullinemia type II (ORPHA:247585, very frequent); Neonatal intrahepatic cholestasis due to citrin deficiency (ORPHA:247598, very frequent); 1 more
- SLC7A7 (solute carrier family 7 member 7): Lysinuric protein intolerance (ORPHA:470, frequent)
- AASS (aminoadipate-semialdehyde synthase): Saccharopinuria (ORPHA:3124, occasional)
- ASS1 (argininosuccinate synthase 1): citrullinemia type I (OMIM:215700, 15/15)
- ASL (argininosuccinate lyase): Argininosuccinic aciduria (ORPHA:23, frequent)

Phenotype: Elevated circulating citrulline concentration
The concentration of citrulline in the blood circulation is above the upper limit of normal.
Identifier: HP:0011966
Synonyms: Elevated citrulline concentration; Elevated citrulline level; Elevated citrulline level in blood; Increased citrulline concentration; Increased citrulline level; Increased citrulline level in blood
Parent terms: is a Abnormal circulating citrulline concentration
